Gene list: RHEGMATOGENOUS RETINAL DETACHMENT
Species: Homo sapiens
Database: Enrichr library GWAS Catalog 2025
Set type: genes mapped to variants associated with a trait
Resource: https://www.ebi.ac.uk/gwas

Genes (18):
- ADAMTSL4 (ADAMTS like 4)
- ANXA9 (annexin A9)
- ARNT (aryl hydrocarbon receptor nuclear translocator)
- CERS2 (ceramide synthase 2)
- CTSK (cathepsin K)
- CTSS (cathepsin S)
- ENSA (endosulfine alpha)
- GFUS (GDP-L-fucose synthase)
- GOLPH3L (golgi phosphoprotein 3 like)
- HORMAD1 (HORMA domain containing 1)
- LDB2 (LIM domain binding 2)
- MCL1 (MCL1 apoptosis regulator, BCL2 family member)
- MINDY1 (MINDY lysine 48 deubiquitinase 1)
- PRUNE1 (prune exopolyphosphatase 1)
- PSMA8 (proteasome 20S subunit alpha 8)
- PYCR3 (pyrroline-5-carboxylate reductase 3)
- SS18 (SS18 subunit of BAF chromatin remodeling complex)
- TAF4B (TATA-box binding protein associated factor 4b)
